Organism: Homo sapiens
Source: miEAA, NPInter mature

microRNAs (2):
hsa-miR-370-3p, hsa-miR-491-3p

microRNA set: RP11-13K12.1
